hexadecanal metabolic process (GO:0046458)
Mus musculus, miEAA, GO Annotations indirect mature

microRNAs (6):
- mmu-miR-362-5p
- mmu-miR-19b-3p
- mmu-miR-9-5p
- mmu-miR-34b-5p
- mmu-miR-181a-5p
- mmu-miR-301b-3p
